# testicular atrophy

Organism: Homo sapiens
Source: Harmonizome dataset HPO Gene-Disease Associations
Set type: phenotype
Association: gene-phenotype associations by mapping disease genes to disease phenotypes
Measurement: association by data aggregation

Wasting (atrophy) of the testicle (the male gonad) manifested by a decrease in size and potentially by a loss of fertility. (Human Phenotype Ontology, HP_0000029)

Genes (8):
- POLG (DNA polymerase gamma, catalytic subunit)
- DMPK (DM1 protein kinase)
- ANOS1 (anosmin 1)
- AR (androgen receptor)
- NHP2 (NHP2 ribonucleoprotein)
- HFE (homeostatic iron regulator)
- HPRT1 (hypoxanthine phosphoribosyltransferase 1)
- WFS1 (wolframin ER transmembrane glycoprotein)

Link: http://compbio.charite.de/hpoweb/showterm?id=HP:0000029
